Hirsutrin
Homo sapiens, Probes & Drugs

Targets (8):
- AURKB (aurora kinase B): biochemical pActivity 4.97
- DYRK1A (dual specificity tyrosine phosphorylation regulated kinase 1A): biochemical pActivity 5.11
- FBXO3 (F-box protein 3): biochemical pActivity 4.9
- GAA (alpha glucosidase): biochemical pActivity 4.9
- KDM4E (lysine demethylase 4E): biochemical pActivity 5.05
- MPI (mannose phosphate isomerase): biochemical pActivity 4.67
- P4HB (prolyl 4-hydroxylase subunit beta): biochemical pActivity 5.05
- REP: biochemical pActivity 4.34
